Organism: Mus musculus
Source: Gene Ontology annotations
Aspect: molecular function
Evidence codes: IEA electronic annotation; IMP mutant phenotype; ISO sequence orthology

Genes annotated directly (3):
- Cdk5 (cyclin dependent kinase 5): enables, IMP (has input Grin2b; occurs in hippocampal formation) PMID:24607229; IEA; ISO
- C1qtnf5 (C1q and tumor necrosis factor related protein 5): enables, IEA; ISO
- Pcsk9 (proprotein convertase subtilisin/kexin type 9): enables, IEA; ISO

Genes annotated directly: enables, ISO (6):
- Lgals3 (lectin, galactose binding, soluble 3)
- Clec12b (C-type lectin domain family 12, member B)
- Igfbp2 (insulin-like growth factor binding protein 2)
- Uchl1 (ubiquitin carboxy-terminal hydrolase L1)
- Dut (deoxyuridine triphosphatase)
- Fkbp1a (FK506 binding protein 1a)

Further genes annotated to more specific terms (33):
Dkk4, Agrp, Wfikkn2, Ly6c1, Dkk1, Adh7, Ccl5, a, Mtrnr2l7, Ly6e, Ly6f, Il1rn, Ly6g6g, Angpt2, Ly6h, Ly6g6d, Lypd6, Fst, Dkkl1, Ptprb, Ly6a, Dkk2, Lypd1, Wfikkn1, Ly6g2,
Ly6g, Lynx1, Dkk3, Slurp2, Ly6i, Lrpap1, Ly6c2, Igsf1

GO term: signaling receptor inhibitor activity
Binds to and modulates the activity of a signaling receptor.
Identifier: GO:0030547
Parent terms: is a signaling receptor regulator activity; is a molecular function inhibitor activity
Child terms with annotated genes: transmembrane receptor protein tyrosine kinase inhibitor activity (1); acetylcholine receptor inhibitor activity (15); receptor antagonist activity (17)
